# hydrolethalus syndrome

Organism: Xenopus tropicalis
Source: Alliance of Genome Resources disease annotations
Evidence codes: IEA electronic annotation

A syndrome characterized by multiple fetal developmental defects including polydactyly and central nervous system malformations that results from a single amino acid mutation of D211G of the HYLS1 gene which plays a central role in cilia formation.

Associated genes (2):
- hyls1 (centriolar and ciliogenesis associated): implicated via orthology, IEA based on HYLS1 (Hsa), hyls-1 (Cel)
- kif7 (kinesin family member 7): implicated via orthology, IEA based on Kif7 (Mmu)

Identifier: DOID:0050779
Synonyms: Salonen-Herva-Norio syndrome
Parent terms: is a autosomal recessive disease; is a hydrocephalus; is a polydactyly; is a congenital heart disease; is a syndrome; is a Congenital Hand Deformities
Child terms with annotated genes: hydrolethalus syndrome 1 (1); hydrolethalus syndrome 2 (1)
